# primary autosomal recessive microcephaly 14

Organism: Mus musculus
Source: Alliance of Genome Resources disease annotations
Evidence codes: IEA electronic annotation

A primary autosomal recessive microcephaly that has material basis in homozygous or compound heterozygous mutation in the SASS6 gene on chromosome 1p21.

Associated genes (1):
- Sass6 (SAS-6 centriolar assembly protein): implicated via orthology, IEA based on SASS6 (Hsa)

Identifier: DOID:0070279
Synonyms: MCPH14; SASS6-RELATED CONDITION
Parent terms: is a autosomal recessive primary microcephaly
